Relations of Homo sapiens GABRB1 in curated interaction databases, through Pathway Commons

GABRB1 interacts with AKAP5 (HPRD) [PMID 12595241]; ARFGEF2 (HPRD) [PMID 15198677]; C1QBP (HPRD) [PMID 11350968]; CUL1 (IntAct/BioGRID) [PMID 21145461]; FKBP5 (IntAct) [PMID 25036637]; GABRA1 (HPRD) [PMID 10449790]; GABRA2 (HPRD) [PMID 10449790]; GABRB2 (HPRD) [PMID 10449790]; GABRG1 (HPRD) [PMID 10449790]; GABRG2 (HPRD) [PMID 10449790]; GABRQ (HPRD) [PMID 10449790]; HSPA8 (BioGRID) [PMID 25036637]; NEUROD4 (IntAct/BioGRID) [PMID 21988832]; NOD1 (IntAct/BioGRID) [PMID 21988832]; PIK3CA (HPRD) [PMID 11606067]; UBQLN1 (BioGRID) [PMID 11528422].